# MP_DECREASED_GERMINAL_CENTER_B_CELL_NUMBER

Organism: Mus musculus
Source: MSigDB 2026.2.Mm, Mammalian Phenotype Ontology

reduced number of rapidly cycling mature B cells which have downregulated IgD expression and exhibit high levels of binding by peanut agglutinin (PNA), and are involved in T-dependent immune responses; germinal center B cells are found typically in the germinal centers of lymph nodes and spleen

Members (27):
Aicda Dock8 Il21 Icos Bcl6 Batf Mir210 Cdh17 Sh2d1a Rragc Tox2 Tnfsf15 Galnt1 Sik3 Card11 Zc3h12c Clta Tnf Ltb Map3k14 Bach2 Zeb1 Ighg2c Mir155 Cd84
Cd274 Cd40

Exact source: MP:0008178
